Organism: Gallus gallus
Source: miRDB v6.0
Method: targets predicted by MirTarget, scored from 50 to 100; a score above 80 is most likely real

Predicted targets, score 80 to 90 (2):
FER, RASSF9

Transcript models since retired from RefSeq, score 80 or more (1):
- XM_015283492

microRNA: gga-miR-12226-3p
